Tryptophan catabolism
Homo sapiens, Harmonizome dataset Reactome Pathways 2014

The chemical reactions and pathways resulting in the breakdown of tryptophan, the chiral amino acid 2-amino-3-(1H-indol-3-yl)propanoic acid. (Gene Ontology, GO_0006569)

Link: http://www.reactome.org/PathwayBrowser/#/R-HSA-71240
Set type: pathway

Genes (11):
- AADAT (aminoadipate aminotransferase)
- ACMSD (aminocarboxymuconate semialdehyde decarboxylase)
- AFMID (arylformamidase)
- HAAO (3-hydroxyanthranilate 3,4-dioxygenase)
- IDO1 (indoleamine 2,3-dioxygenase 1)
- IDO2 (indoleamine 2,3-dioxygenase 2)
- KMO (kynurenine 3-monooxygenase)
- KYAT1 (kynurenine aminotransferase 1)
- KYAT3 (kynurenine aminotransferase 3)
- KYNU (kynureninase)
- TDO2 (tryptophan 2,3-dioxygenase)
